Organism: Candida albicans SC5314
Source: Candida Genome Database phenotype annotations

Genes whose perturbation gives this phenotype (1):
- ARP2 (actin-related protein 2): null, homozygous diploid, classical genetics PMID:20141603

Phenotype: resistance to chemicals: absent (sodium dodecyl sulfate)
Parent terms: is a resistance to chemicals: absent
